MGAT3 (Homo sapiens): relations recorded in curated interaction databases

MGAT3 interacts with DDX39A (BioGRID) [PMID 32393512]; DISC1 (BIND) [PMID 14623284]; FBXO6 (BioGRID) [PMID 22268729]; GRB14 (BIND) [PMID 14623284]; UBAC1 (IntAct/BioGRID) [PMID 32296183].